# ZNF805 (zinc finger protein 805)

Organism: Homo sapiens
Source: ChEA3 tissue library, osteoblast
Content: genes co-expressed with the factor in samples of this tissue

Co-expressed genes (300):
KLHL11, SMG1P1, AC000367.1, ZNF460, RP11-666A8.11, ZBED6, TAS2R9, RP13-461N9.2, H2AC20, ILF2P1, TRAJ5, H4C2, AC074375.1, RTL1, RP11-410C4.2, RP3-453I5.2, PCNAP1, HLA-Z, GPR22, FAM204CP, RP4-777G9.1, RP1-102G20.4, RP11-272L13.4, RP11-272L13.2, ELOBP4,
CCDC7, AC007327.6, AC092881.1, POMK, BIRC6, SMG1P3, RP11-176H8.1, OR7E13P, DAOA, H4C5, RAB37, COX6CP15, H2AC15, HSPD1P11, RP11-307N16.6, SNRPGP18, PHB1P2, IPO8P1, HSBP1P1, CSPG4P11, H4C4, KCNJ13, OR52D1, CTB-159G17.4, CFL1P3,
RP11-484L7.2, RPL17P17, TCP11L2, CTD-2008O4.1, RPL36AP48, STON2, IGHV2-5, KRT18P31, HIPK3, RP11-351O1.4, AC005086.3, RP11-277I20.2, IGKV1-5, RP11-8L18.3, B3GAT1, RP11-3K24.3, TBL1XR1, TIGD1, KIAA0825, TAS2R8, RPS20P15, ATL3, H4C16, RNF169, RBM15,
CHCHD4P5, UHRF2P1, AIMP1P1, RIMBP3C, PLCG2, RP11-525G12.1, BMS1P22, HLA-DPB2, KLHL24, PRR13P1, SLC25A47P1, RPL9P16, H4C6, SUMO2P14, RP11-505P4.5, RP11-397P13.6, APOBEC4, ANKRD30BL, RP11-5N19.3, H1-4, RPS16P5, NFU1P2, KDM5A, OR7E2P, MARK2P8,
GDAP2, TRAPPC2P2, SNX2P2, RP11-532F6.2, GPR137C, GCSAML, MTRNR2L10, ANKRD36C, H2AC21, RP11-420B22.2, RP11-81B10.2, CATSPERT, ZBTB20, H2AC7, ZNF484, PM20D1, KRT18P60, VNN3P, RP11-767L7.1, H2BC3, APLF, AC004945.1, AP000769.1, RP11-453N18.1, MAPK9,
AC004076.9, KRT8P44, SHOC1, DSE, LARP4P, RPL26P9, AC016549.1, RPL18P10, RP11-631M6.3, RP11-17G11.1, HERC1, OMG, RALGAPA1P1, RP1-34B20.21, VPS13C, NBAS, ZNF442, PCDHGB9P, TBCAP2, RPS3AP42, AP000857.2, BRWD1, RP11-201O14.1, ZNF490, DUTP7,
ZNF451, RP5-916O11.3, MGA, RP11-108A14.2, OR3D1P, SMG1P4, RP11-170N16.2, H1-5, RPS26P5, RP11-124L9.1, AC083875.2, DYNC2H1, LINGO3, TMEM14EP, TTC34, EML2, RP11-21M7.2, CTC-527H23.1, RP11-445J14.1, RP11-157K17.5, CSNK1A1, MTRNR2L1, KATNBL1P2, ZNF652, CTD-2381F24.1,
TAS2R46, OR10AA1P, SPATA31G1, RP11-320P11.1, RP11-317B17.4, IGHV4-34, MTRNR2L8, BLID, HAPSTR1, PCDHGB8P, ZNF772, RP11-1J11.1, AP004289.2, RP11-680L20.1, OR2A2, FNIP1, TAS2R30, H4C3, RP11-144O23.22, OR7E159P, RP4-728D4.3, RP11-2J18.1, POU5F2, LHFPL5, BMS1P7,
AL358113.1, RPS26P21, MTRNR2L13, KRT8P46, RP11-9J18.1, WDR86, LRBA, TECRL, TRIM17, H2AC4, EIF4E2P1, RP11-393I2.2, MRPL37P1, ICA1L, SRMP2, HECA, SLC4A7, TRPS1, PRDM5, AC093084.1, N4BP2, AC069213.4, CTB-20D2.1, RP11-162A12.3, ZNF782,
GS1-115G20.2, RP11-384L8.2, ENO1P3, SLC30A7, RP11-454F8.2, STXBP5, CCDC144CP, SLC1A6, ERVFRD-1, DIP2C-AS1, HNRNPA1P68, RP11-154D3.1, DNAJC19P8, RP11-1195F20.7, CTD-2339M3.1, AC003989.4, AMFR, LDHAL6B, IL7, ZNF717, GGNBP1, RP11-687F6.4, GSTA10P, AP3B2, ATM,
KRT18P12, ANKRD36, RP11-1264N5.1, RPL3P6, NEK10, RP11-263C24.3, ARHGAP12, CCDC171, NIP7P3, RP11-354B3.1, ERBIN, ANKRD44, UBR5, TNPO1P1, MKRN5P, RP1-27C22.1, RICTOR, ZNF557, DUSP12P1, EVI2A, KANSL1L, TULP4, RP11-673D15.7, PTEN, PAPOLG,
H2AC12, ERCC6L2, TNRC6B, FMO3, RP11-384A12.1, RP5-879K22.1, RSU1P3, RP11-20L24.1, H2BC4, RP11-193I22.2, RP11-71C5.2, BLTP1, H2BC13, ANGPTL3, CTD-2146O16.1, HRNR, RP11-420K10.1, DYRK1A, GUSBP9, ADGB, INSIG1, NDUFB4P1, SLCO4C1, BICC1, PPP1R17
